Organism: Rattus norvegicus
Source: miRDB v6.0
Method: targets predicted by MirTarget, scored from 50 to 100; a score above 80 is most likely real

Predicted targets, score 80 to 90 (6):
Helz2, Wnk1, Angel2, Hira, Rbm41, Rnf146

microRNA: rno-miR-325-5p
